Organism: Xenopus tropicalis
Source: Gene Ontology annotations
Aspect: cellular component
Evidence codes: IBA biological aspect of ancestor

Genes annotated directly (2):
- supt4h1: part of, IBA
- supt5h: part of, IBA

GO term: DSIF complex
A heterodimeric protein complex formed of Spt4 and Spt5 proteins which is expressed in eukaryotes from yeast to man. DSIF is an inhibitory elongation factor that promotes RNA polymerase II transcriptional pausing, but can also stimulate transcriptional elongation under certain conditions, and may play a role in RNA processing via its physical association with mRNA capping enzymes.
Identifier: GO:0032044
Synonyms: 5,6-Dichloro-1-beta-D-ribofuranosylbenzimidazole sensitivity inducing factor complex; DRB sensitivity inducing factor complex; Spt4-Spt5 complex; Spt5-Spt4 complex
Parent terms: is a transcription elongation factor complex
